Organism: Caenorhabditis elegans
Source: WormEnrichr library Coexpression Predicted GO Molecular Function 2018
Set type: genes predicted for the term from their co-expression with genes already linked to it

Genes (200):
aat-5 abts-1 abts-3 acr-19 acr-2 aex-3 aex-6 amt-2 amt-3 arrd-17 avr-14 cal-4 camt-1 cat-1 ccb-1 cccp-1 cdk-14 cdkl-1 ceh-14 cest-19 cfi-1 cha-1 che-7 cho-1 cka-2
ckk-1 ckr-2 clip-1 cmk-1 cpna-4 cpna-5 daf-37 deg-3 dgk-1 dkf-2 dlk-1 dop-1 dop-2 dop-3 dop-5 dop-6 dyn-1 eat-4 egl-19 egl-2 egl-21 egl-23 egl-3 egl-36 egl-47
exp-2 F10E7.9 F21D12.3 flp-1 flp-18 flp-7 flp-9 gap-1 gar-1 gar-2 gar-3 gbb-1 gbb-2 glc-3 glc-4 glr-1 glr-3 glr-5 gnrr-4 gpa-14 gpa-2 gpa-3 gpa-7 gpcp-1 H10E21.5
hif-1 ida-1 inx-1 irk-1 jnk-1 kcc-2 kcnl-1 kcnl-2 kcnl-3 kcnl-4 kin-2 kin-29 klp-4 klu-1 klu-2 kvs-1 kvs-2 kvs-3 lgc-30 lgc-37 lgc-38 lgc-39 lgc-4 lgc-41 lgc-46
lgc-50 lgc-55 lgc-56 lgc-57 lgc-58 lin-14 lron-14 M03C11.1 mapk-15 marc-5 mec-1 mec-4 mec-7 mgl-2 mgl-3 mod-1 ncx-4 nhr-6 nmr-1 npr-16 npr-18 npr-27 npr-3 npr-4 odr-3
pcdr-1 pde-1 pde-4 pdfr-1 pef-1 pitp-1 plc-1 ptl-1 ptp-3 rab-3 rab-37 sad-1 saeg-1 sbt-1 scd-2 seb-3 sem-4 ser-2 ser-3 ser-4 ser-7 shk-1 shl-1 shw-1 slo-1
slo-2 snt-1 snt-3 snt-4 snt-7 sta-1 sulp-1 syd-1 tag-180 tax-6 tba-5 tbc-16 tbc-18 tbc-8 tmc-1 tom-1 tpa-1 trk-1 trp-1 trp-2 twk-17 twk-29 twk-39 twk-43 twk-7
tyra-2 tyra-3 ubc-17 ubc-21 unc-10 unc-103 unc-104 unc-13 unc-14 unc-18 unc-2 unc-25 unc-31 unc-36 unc-43 unc-47 unc-49 unc-58 unc-7 unc-73 unc-77 unc-8 unc-80 unc-9 zfh-2

Gene set: calcium channel activity (GO:0005262)
